decreased superoxide dismutase activity
Schizosaccharomyces pombe, PomBase single-locus phenotype annotations

A molecular function phenotype in which the observed rate of superoxide dismutase activity is decreased.

Identifier: FYPO:0003282
Synonyms: reduced superoxide dismutase activity
Parent terms: is a abnormal superoxide dismutase activity

Genes whose perturbation gives this phenotype (4):
- sod2 (manganese superoxide dismutase): sod2deltaMTS (partial_amino_acid_deletion, Not assayed or wild type, Enzyme assay data) PMID:21295010
- ctr4 (Cu(2+) transporter complex subunit Ctr4): ctr4delta (deletion, Enzyme assay data) PMID:12244050; ctr4delta (deletion, Enzyme assay data) PMID:28572514; ctr4delta (deletion, Enzyme assay data) PMID:24569997
- ctr6 (Cu transporter Ctr6): ctr6delta (deletion, Enzyme assay data) PMID:12244050; ctr6delta (deletion, Enzyme assay data) PMID:28572514; ctr6delta (deletion, Enzyme assay data) PMID:24569997
- cuf1 (Cu-sensing transcription factor Cuf1): cuf1delta (deletion, Enzyme assay data) PMID:10593913
